GO term: negative regulation of dendrite development
Species: Danio rerio
Database: Gene Ontology annotations
Description: Any process that stops, prevents, or reduces the frequency, rate or extent of dendrite development.
Identifier: GO:2000171
Parent terms: is a negative regulation of neuron projection development; is a regulation of dendrite development; is a negative regulation of developmental process
Regulates: negatively regulates dendrite development
Aspect: biological process
Evidence codes: IBA biological aspect of ancestor

Genes annotated directly (1):
- bcl11ab (BCL11 transcription factor A b): involved in, IBA
